# tectal ventricle

Organism: Danio rerio
Source: Alliance of Genome Resources curated wild-type expression
Aspect: zebrafish anatomy

Genes expressed here (32):
- fgfr1a (fibroblast growth factor receptor 1a): (Hatching:Long-pec, RNA in situ) PMID:23850987
- atp11b (ATPase phospholipid transporting 11B): (Pharyngula:Prim-5, RNA in situ) PMID:32344036
- hes1 (hes family bHLH transcription factor 1): (Adult, RNA in situ) PMID:21452233
- arl13b (ARF like GTPase 13B): (Larval:Protruding-mouth, immunohistochemistry) PMID:32453716
- her8a (hairy-related 8a): (Adult, RNA in situ) PMID:21452233
- cldn5a (claudin 5a): (Pharyngula:Prim-15, RNA in situ) PMID:20080584
- foxl1 (forkhead box L1): (Pharyngula:Prim-5, RNA in situ) PMID:16980626
- gja1b (gap junction protein alpha 1b): (Hatching:Long-pec, RNA in situ) PMID:15895415
- lmx1bb (LIM homeobox transcription factor 1, beta b): (Pharyngula:Prim-5, RNA in situ) PMID:15944182
- slc2a1a (solute carrier family 2 member 1a): (Pharyngula:Prim-5, RNA in situ) PMID:16543226
- helt (helt bHLH transcription factor): (Adult, immunohistochemistry) PMID:21452233
- npr1a (natriuretic peptide receptor 1a): (Pharyngula:Prim-25, RNA in situ) PMID:30018004; (Pharyngula:Prim-5, RNA in situ) PMID:30018004; 1 more
- lmx1ba (LIM homeobox transcription factor 1, beta a): (Pharyngula:Prim-5, RNA in situ) PMID:15944182
- ntrk2b (neurotrophic tyrosine kinase, receptor, type 2b): (Adult, RNA in situ) PMID:30765816
- tnfrsf19 (tumor necrosis factor receptor superfamily, member 19): (Hatching:Long-pec, RNA in situ) PMID:24466042; (Larval:Day 4, RNA in situ) PMID:24466042; 3 more
- her4.1 (hairy-related 4, tandem duplicate 1): (Adult, RNA in situ) PMID:21452233
- foxj1b (forkhead box J1b): (Larval:Protruding-mouth, RNA in situ) PMID:18956329
- cfap52 (cilia and flagella associated protein 52): (Pharyngula:Prim-5, RNA in situ) PMID:17394468; (Hatching:Long-pec, RNA in situ) PMID:17394468
- hes3 (hes family bHLH transcription factor 3): (Adult, RNA in situ) PMID:21452233
- hs3st1l2 (heparan sulfate (glucosamine) 3-O-sulfotransferase 1-like 2): (Hatching:Long-pec, RNA in situ) PMID:17075882
- hes4 (hes family bHLH transcription factor 4): (Adult, RNA in situ) PMID:21452233
- grm3 (glutamate metabotropic receptor 3): (Larval:Day 5, RNA in situ) PMID:23047810; (Larval:Protruding-mouth, RNA in situ) PMID:23047810
- her15.1 (hairy and enhancer of split-related 15, tandem duplicate 1): (Larval:Protruding-mouth, RNA in situ) PMID:21688347
- hs3st3b1b (heparan sulfate-glucosamine 3-sulfotransferase 3B1b): (Hatching:Long-pec, RNA in situ) PMID:17075882; (Pharyngula:High-pec, RNA in situ) PMID:17075882; 1 more
- wdr81 (WD repeat domain 81): (Adult, RNA in situ) PMID:27390838
- ncor1 (nuclear receptor corepressor 1): (Pharyngula:Prim-5, RNA in situ) PMID:19735730
- grm2b (glutamate metabotropic receptor 2b): (Larval:Day 5, RNA in situ) PMID:23047810; (Larval:Protruding-mouth, RNA in situ) PMID:23047810
- ccdc57 (coiled-coil domain containing 57): (Pharyngula:Prim-5, RNA in situ) PMID:36669737
- wnt1 (wingless-type MMTV integration site family, member 1): (Pharyngula:Prim-5, RNA in situ) PMID:15944182
- duox (dual oxidase): (Hatching:Long-pec, RNA in situ) PMID:26662995
- foxj1a (forkhead box J1a): (Larval:Day 4, RNA in situ) PMID:18956329
- fgfr4 (fibroblast growth factor receptor 4): (Hatching:Pec-fin, RNA in situ) PMID:23850987; (Hatching:Long-pec, RNA in situ) PMID:23850987; 1 more

Identifier: ZFA:0000159
Synonyms: cerebral aqueduct; medial tectal ventricle; mesencephalic ventricle; mesencephalic vesicle; midbrain ventricle; ventriculus mesencephali
Parent terms: is a anatomical entity; is a multi-tissue structure; part of midbrain; part of ventricular system
